# beta-Ketothiolase Deficiency

Organism: Rattus norvegicus
Source: SMPDB, Enrichment Map gene sets
Note: members projected from human orthologs

Genes (26):
Abat, Acaa2, Acadm, Acads, Acadsb, Acat1, Aldh2, Aldh6a1, Aox1, Auh, Bcat1, Bckdha, Bckdhb, Dbt, Dld, Echs1, Hibadh, Hibch, Hmgcl, Hmgcs2, Hsd17b10, Ivd, Mccc1, Mccc2, Oxct1,
Pccb

Identifier: SMP0000173
